metanephric nephron tubule development (GO:0072234)
Mus musculus, miEAA, GO Annotations indirect mature

microRNAs (3):
mmu-miR-155-5p, mmu-miR-17-5p, mmu-miR-20a-5p
